# high-density lipoprotein particle assembly

Organism: Macaca mulatta
Source: Gene Ontology annotations
Aspect: biological process
Evidence codes: IBA biological aspect of ancestor; IEA electronic annotation; ISS sequence or structural similarity

The non-covalent aggregation and arrangement of proteins and lipids to form a high-density lipoprotein particle.

Genes annotated directly (2):
- APOM (apolipoprotein M): involved in, IBA; IEA
- APOE (apolipoprotein E): involved in, IEA; ISS

Genes annotated directly: involved in, IEA (4):
- ABCA1 (ATP binding cassette subfamily A member 1)
- ABCA7 (ATP binding cassette subfamily A member 7)
- APOA1 (apolipoprotein A1)
- APOA2 (apolipoprotein A2)

Identifier: GO:0034380
Synonyms: HDL assembly
Parent terms: is a plasma lipoprotein particle assembly
